Gene list: genetic diseases, inborn
Species: Homo sapiens
Database: Harmonizome dataset GAD Gene-Disease Associations
Set type: disease
Association: gene-disease associations curated from genetic association studies
Measurement: genetic association by data aggregation from genome-wide association and other genetic association studies

Genes (10):
- MCOLN1 (mucolipin TRP cation channel 1)
- SERPINA1 (serpin family A member 1)
- FANCC (FA complementation group C)
- GBA1 (glucosylceramidase beta 1)
- BLM (BLM RecQ like helicase)
- SMPD1 (sphingomyelin phosphodiesterase 1)
- CFTR (CF transmembrane conductance regulator)
- ACE (angiotensin I converting enzyme)
- ELP1 (elongator acetyltransferase complex subunit 1)
- ASPA (aspartoacylase)
